GOBP_NEGATIVE_REGULATION_OF_UBIQUITIN_DEPENDENT_PROTEIN_CATABOLIC_PROCESS
Mus musculus, MSigDB 2026.2.Mm, GO biological process

negative regulation of ubiquitin-dependent protein catabolic process

Exact source: GO:2000059

Members (75):
- Anks1 (ankyrin repeat and SAM domain containing 1)
- Bag5 (BCL2-associated athanogene 5)
- Bag6 (BCL2-associated athanogene 6)
- Caml (calcium modulating ligand)
- Cbx4 (chromobox 4)
- Ccar2 (cell cycle activator and apoptosis regulator 2)
- Cdkn2a (cyclin dependent kinase inhibitor 2A)
- Clec16a (C-type lectin domain family 16, member A)
- Csnk2a2 (casein kinase 2, alpha prime polypeptide)
- Csnk2b (casein kinase 2, beta polypeptide)
- Ddrgk1 (DDRGK domain containing 1)
- Dmwd (dystrophia myotonica-containing WD repeat motif)
- Eif3h (eukaryotic translation initiation factor 3, subunit H)
- Fbxo32 (F-box protein 32)
- Fbxo38 (F-box protein 38)
- Fbxw7 (F-box and WD-40 domain protein 7)
- Fbxw8 (F-box and WD-40 domain protein 8)
- Fhit (fragile histidine triad gene)
- Gipc1 (GIPC PDZ domain containing family, member 1)
- Gsk3b (glycogen synthase kinase 3 beta)
- Hfe (homeostatic iron regulator)
- Hipk2 (homeodomain interacting protein kinase 2)
- Hsp90ab1 (heat shock protein 90 alpha (cytosolic), class B member 1)
- Igf2bp2 (insulin-like growth factor 2 mRNA binding protein 2)
- Ins1 (insulin I)
- Ins2 (insulin II)
- Kat2a (K(lysine) acetyltransferase 2A)
- Kat2b (K(lysine) acetyltransferase 2B)
- Klhl40 (kelch-like 40)
- Map1a (microtubule-associated protein 1 A)
- Mapk3 (mitogen-activated protein kinase 3)
- Mtm1 (X-linked myotubular myopathy gene 1)
- Mtor (mechanistic target of rapamycin kinase)
- N4bp1 (NEDD4 binding protein 1)
- Nop53 (NOP53 ribosome biogenesis factor)
- Ogt (O-linked N-acetylglucosamine (GlcNAc) transferase (UDP-N-acetylglucosamine:polypeptide-N-acetylglucosaminyl transferase))
- Pabpn1l (poly(A)binding protein nuclear 1-like)
- Park7 (Parkinson disease (autosomal recessive, early onset) 7)
- Pbk (PDZ binding kinase)
- Pdcl3 (phosducin-like 3)
- Phf20l1 (PHD finger protein 20-like 1)
- Pml (promyelocytic leukemia)
- Prmt6 (protein arginine N-methyltransferase 6)
- Psen1 (presenilin 1)
- Psen2 (presenilin 2)
- Qrich2 (glutamine rich 2)
- Rbx1 (ring-box 1)
- Rpl11 (ribosomal protein L11)
- Rpl23 (ribosomal protein L23)
- Rpl5 (ribosomal protein L5)
- Rps7 (ribosomal protein S7)
- Rybp (RING1 and YY1 binding protein)
- Senp1 (SUMO1/sentrin specific peptidase 1)
- Sgta (small glutamine-rich tetratricopeptide repeat (TPR)-containing, alpha)
- Shh (sonic hedgehog signaling molecule)
- Smarcc1 (SWI/SNF related BAF chromatin remodeling complex subunit C1)
- Stk33 (serine/threonine kinase 33)
- Styx (serine/threonine/tyrosine interaction protein)
- Sufu (SUFU negative regulator of hedgehog signaling)
- Svip (small VCP/p97-interacting protein)
- Taf9 (TATA-box binding protein associated factor 9)
- Tlk2 (tousled-like kinase 2 (Arabidopsis))
- Trim39 (tripartite motif-containing 39)
- Ttc36 (tetratricopeptide repeat domain 36)
- Ubxn1 (UBX domain protein 1)
- Uchl5 (ubiquitin carboxyl-terminal esterase L5)
- Usp14 (ubiquitin specific peptidase 14)
- Usp26 (ubiquitin specific peptidase 26)
- Usp38 (ubiquitin specific peptidase 38)
- Usp5 (ubiquitin specific peptidase 5 (isopeptidase T))
- Usp7 (ubiquitin specific peptidase 7)
- Usp9x (ubiquitin specific peptidase 9, X chromosome)
- Wac (WW domain containing adaptor with coiled-coil)
- Wdr20rt (WD repeat domain 20, retrogene)
- Wnt1 (WNT family member 1)
